maintenance of protein location in nucleus
Homo sapiens, miEAA, miRPathDB GO Biological process mature

microRNAs (3):
hsa-miR-30a-3p hsa-miR-30e-3p hsa-miR-493-3p
